# Negative regulators of spatzle activating pathway (TL-SPZN)

Organism: Drosophila melanogaster
Source: FlyBase signaling pathways

Members (4):
nec Spn27A Spn42Dd Spn88Ea

Identifier: FBgg0001055
Parent terms: subgroup of Toll signaling pathway (TL-CAN)
